ROBO3 (Homo sapiens): relations recorded in curated interaction databases

ROBO3 interacts with APOA1 (IntAct/BioGRID) [PMID 15174051]; APP (BioGRID) [PMID 21244100]; BTBD1 (BioGRID) [PMID 33961781]; CCDC57 (BioGRID) [PMID 25416956, 32296183]; CTPS2 (BioGRID) [PMID 33961781]; CXCL14 (BioGRID) [PMID 30204129]; HSF2BP (BioGRID) [PMID 32296183]; LNX1 (BioGRID) [PMID 25416956]; MTUS2 (BioGRID) [PMID 25416956]; NEDD4L (BioGRID) [PMID 19953087]; NELL2 (IntAct/DIP) [PMID 26586761]; PICK1 (BioGRID) [PMID 32296183]; RBMX (BioGRID) [PMID 25416956]; UBE2E1 (BioGRID) [PMID 33961781]; XIAP (BioGRID) [PMID 33961781].